miR-101-3p.2
Homo sapiens, TargetScan Human 7.2

Method: predicted from conserved seed matches in 3' UTRs; 8mer sites are usually the strongest, then 7mer-m8 and 7mer-A1

Predicted targets whose best site is 7mer-a1 (186):
JAM3, UBE2E1, NR3C2, ABHD2, SPAG9, ZSWIM5, SPCS3, DAB2IP, REL, SLC35A2, DICER1, EPC2, SPIN1, MBOAT2, MDGA2, CTBP1, CCDC71L, NAP1L1, GOLGB1, QTMAN, EIF5B, MIER1, CAPZA2, DDX6, PTPRG,
RAB21, THBS2, R3HDM2, PPIH, METAP1, CPD, AZIN1, SOX13, FMC1-LUC7L2, NREP, SSH1, BUB3, WAC, CHODL, PARD6B, PPP1R9A, BANP, MAP2K6, ST6GALNAC3, ARHGDIB, SATB1, NPAS3, RMND5A, PCF11, ARSJ,
CDKN1A, EVX2, RASL11B, KMT2E, ZNRF3, RTN2, TAOK1, IQSEC1, CNOT7, ALCAM, GAN, GRM5, GPX8, FOXP2, PPP3CA, NAA15, B3GALNT2, STRBP, SIX3, SLC39A14, TMED7, DCAF10, SCAI, EHMT1, SLC8A1,
HNRNPA3, GPCPD1, PSMB5, DCP2, SPTBN1, POU6F2, CSNK1D, FAM204A, HMGCR, EIF4E, AGPS, KPNA6, RASAL2, SRRM4, NFASC, MPHOSPH9, HSP90B1, TEX261, CNTNAP5, VPS13D, ETFDH, PRDM12, ELOVL5, FZD2, YWHAZ,
TLK1, AUTS2, COG3, TBX20, G3BP1, LHX9, SST, SLC44A1, RAB11FIP3, RSBN1L, HNRNPK, ACSL6, VSX2, RBM24, SKP1, RMND5B, PEX5, MYO9B, UBE2W, PRRT4, AP1S1, STK38L, TPRG1, SCRIB, PPP4R3B,
MBD2, EPS8, RUNX1T1, ABCB11, RUNX3, PPARGC1A, KCNAB3, NR3C1, UBA6, ITSN1, GOLGA1, MYO5B, CAND1, PAXBP1, CDK17, EPHA7, CAMK2N1, CD81, AFAP1, GPSM2, AAK1, RAI1, ADAM17, UBE2H, TCF12,
PACSIN2, MTDH, ERLIN1, UBR5, TTK, CHSY1, ACVR1B, MINDY2, PLEKHM3, NCAM2, TEAD1, SLC25A53, SRSF1, GLRX5, CDH2, LUC7L2, ARF1, ATG7, FOXG1, TSC22D1, MOSMO, FAM222B, SORBS1, LINC02898, BMP10,
ZBTB10, SOX9, SMC3, MAPK14, ZNF462, IRF2BPL, AKAP13, INSIG2, PPP1CB, FUBP1, NRXN3

Predicted targets whose best site is 7mer-m8 (546):
ABCA1, ABHD17B, ABI2, AC068987.1, ACVR1C, ADAMTS17, ADAMTSL3, ADCYAP1, ADGRL2, AEBP2, AFDN, AGFG1, AGO3, AJAP1, AL162407.1, ALDH1A3, AMMECR1, ANGPTL3, ANK3, ANKRD12, ANKRD52, ANKS1A, ANTXR2, AP3S1, APLP2,
APPBP2, ARAP2, ARID2, ARID4B, ARID5B, ARPP21, ARRDC3, ASAP1, ASH1L, ATF7IP, ATG4D, ATP2B2, ATP2C1, ATP5MC2, ATRX, ATXN1, ATXN1L, B3GAT2, BACH1, BACH2, BAZ2B, BBC3, BCL2L11, BCL9, BCL9L,
BEAN1, BEGAIN, BICD2, BLOC1S5, BMAL2, BMPR1A, BNC2, BTBD3, C19orf73, C6orf62, CADM1, CALML4, CAMK2D, CAPN7, CAV2, CBFA2T2, CBX4, CCDC85A, CCNG2, CDH20, CDH5, CDH8, CDK6, CDK8, CEBPA,
CECR2, CEP350, CEP55, CGGBP1, CHD6, CHST11, CILK1, CLIC4, CMIP, CNOT1, CNOT6L, CNTN3, COG5, COL10A1, COL12A1, COL4A4, CPM, CREBRF, CRISPLD1, CSRNP2, CTBP2, CTDSPL2, CTTNBP2, CUL3, CUL4B,
DACT3, DCBLD2, DDHD1, DDIT4, DENND5B, DGCR2, DIP2B, DIP2C, DLG5, DLGAP3, DMD, DNMT3A, DOCK3, DPP10, DPP8, DPY30, DRP2, DSTYK, DUSP1, DUSP5, DYRK2, EBF1, ECE1, EDC3, EFNA5,
EIF4G2, EIF5, ELAVL2, ELFN2, ELN, ELOC, ELP4, EMP1, ENAH, ENSG00000260007, EPHA5, EPN2, ERBB4, ERN1, ERO1A, ESCO1, ETS1, FAM217B, FAM222A, FAM76B, FAT4, FAXC, FBN2, FBXW11, FBXW7,
FEM1C, FGF7, FIGN, FILIP1L, FKBP7, FLI1, FLRT2, FLRT3, FMN2, FMR1, FN1, FNDC3A, FOS, FOXP1, FRS2, FRY, FUBP3, FZD6, G3BP2, GAB1, GABBR2, GABRA1, GABRB2, GALNT1, GALNT3,
GATA3, GDE1, GDF10, GDI2, GID4, GLI2, GNAI3, GPR37, GPR50, GRAMD4, GRIA2, GRM1, GRSF1, GTF2E1, HDAC9, HEG1, HELZ, HEY2, HGF, HIPK3, HIVEP3, HNRNPAB, HNRNPF, HNRNPU, HOMER1,
HOXA10-HOXA9, HSPE1-MOB4, HTRA3, HVCN1, HYCC2, IDE, IFFO2, IGFBP5, IMPA1, INO80D, INTU, ITCH, ITGA8, ITGB3BP, ITPRID2, JAKMIP2, JAKMIP3, JDP2, JPH1, KAT6B, KAT7, KATNIP, KBTBD2, KBTBD8, KCMF1,
KCNA1, KCNC4, KCND3, KCNH7, KCTD12, KDM3A, KDM3B, KDM6B, KHDRBS2, KIAA1217, KIN, KIT, KITLG, KLF3, KLF6, KLF7, KPNA2, KRT222, LANCL3, LARP1, LARP4B, LBR, LCOR, LIFR, LMO3,
LMTK2, LNPEP, LONRF3, LRATD1, LRP12, MAGI2, MAGI3, MAML3, MAP3K4, MAP3K8, MAPK1, MAPK6, MARCHF3, MARCHF7, MBNL1, MBNL2, MCF2L, MCL1, MECP2, MED12L, MEF2A, MET, MEX3B, MGRN1, MIGA1,
MINAR1, MMP15, MOB4, MORC3, MORN4, MRTFB, MSX1, MTCL1, MTMR12, MTOR, MYBL1, MYNN, MYO1E, NAA25, NAA30, NANOS1, NCOA2, NDFIP1, NDRG4, NECTIN3, NETO2, NEXMIF, NFIB, NHLRC2, NID2,
NKRF, NOG, NOVA1, NPNT, NPTX1, NR1D2, NR5A2, NR6A1, NRK, NSD3, NUFIP2, NXPH1, OSBPL1A, OTUD3, PALM2, PALS1, PANK1, PANK3, PAPPA2, PAX5, PBRM1, PCDH10, PCDH18, PCSK5, PDE9A,
PDS5B, PHACTR2, PHF20L1, PIEZO1, PIK3C2A, PIK3CB, PIM1, PITPNB, PKN2, PLEKHA3, PLEKHG1, PLXNC1, PNRC1, POU3F1, PPFIA4, PPP1R16B, PPP2R2A, PPP2R2D, PPP2R5E, PPP3R1, PPTC7, PRDM16, PRELID3B, PRICKLE1, PRKAA1,
PRKCE, PRKD3, PRLR, PROK2, PROSER1, PRRC2C, PRRX1, PSD2, PTBP3, PTGS2, PTPN13, PTPN4, PTPN5, PTPRJ, PUM2, RAB14, RAB1A, RAB39B, RAB4A, RAP1A, RAP1B, RAP2B, RASGRF1, RBBP7, RBM25,
RBM27, RBM47, RCN2, REV1, REV3L, RFX7, RGL1, RNF11, RNF111, RNF38, RNF44, ROCK1, RORA, RSPO2, RUNX1, RXRB, RYR3, SASH1, SCAMP1, SEC62, SEL1L, SELENOT, SETD3, SGMS2, SH2B3,
SH3PXD2A, SIK2, SINHCAF, SLAIN2, SLC12A2, SLC19A2, SLC1A1, SLC25A3, SLC35A3, SLITRK2, SMAP1, SMARCA1, SMARCA4, SMARCA5, SNAP91, SOBP, SOCS2, SOCS5, SON, SORL1, SOX1, SOX11, SPATA2, SPRED1, SRGAP1,
SRSF10, STARD8, STAT6, STMN1, STOX2, STRN, STRN3, SUB1, SULT4A1, SV2C, SWAP70, SYNGAP1, SYT11, SYT14, TAB2, TACC2, TAL1, TANC1, TANC2, TBC1D1, TBC1D12, TBC1D14, TBX1, TDG, TENM1,
TENM3, TENT5A, TET3, TFCP2L1, TGFA, TGFBR1, TGIF1, THBS1, THOC2, TIAM2, TIGAR, TIMM8A, TIMP3, TM9SF3, TMCC1, TMED5, TMEM132D, TMEM161B, TMEM65, TMF1, TNFSF11, TNKS2, TNPO1, TNRC18, TOGARAM1,
TOP1, TP53INP1, TP53INP2, TRIB1, TRIM24, TRIM71, TSC22D2, TSHZ2, TSPAN12, TSPAN3, TSPAN5, TTLL7, TTN, UBE2A, UBE2D2, UBE2F, UBE2G1, UBN2, UBR3, UHMK1, UNC45A, UNC79, USP31, USP42, USP46,
USP6NL, USP9X, VCAN, VEZT, VLDLR, VPS35, WEE1, WNK3, WSB1, WWTR1, XRRA1, XYLT1, YLPM1, YWHAG, ZBED4, ZBTB20, ZBTB38, ZBTB49, ZBTB5, ZBTB7A, ZBTB7C, ZC2HC1A, ZC3H12A, ZC3H12C, ZC3H6,
ZCCHC2, ZCCHC9, ZDHHC21, ZEB1, ZEB2, ZFAND3, ZFAND4, ZFX, ZMAT3, ZNF148, ZNF207, ZNF366, ZNF507, ZNF532, ZNF618, ZNF652, ZNF746, ZNF770, ZNF804B, ZNF827, ZSWIM6

Predicted targets whose best site is 8mer (403):
TSHZ3 PGRMC2 PMM2 CXXC5 BCLAF3 SLC7A2 SSX2IP FBN1 COX7C STX16 DIPK2A UGGT1 RPS6 APC GPR85 RAB11FIP1 RASA1 MTX3 VANGL1 MARK1 SMARCA2 TRIO SESN3 ATP1B1 SNN
ASPN DCAF7 ANKRD11 E2F8 LSM14B GCLC ZC3H11A USF3 MBTPS2 KPNA3 RGMA DNAAF9 C1GALT1 IKZF2 SNTB2 PPFIA1 KIF2A ACER3 BICRA EZH2 FAT3 FEM1B MAPK8 CAV3 RPL36A-HNRNPH2
NACC1 TMEM178B MYCN GPR183 NLK MRGBP RNF125 RALBP1 ATP8A1 FRYL ENPP6 MAFK SOCS7 ARHGAP26 PPARGC1B ADAMTS3 SEMA6A ZNF638 ZFHX4 PDE4D GNG12 KCNN3 CPEB1 PPP1R12A TCF4
PPARA ZMYM2 AP1G1 SUMO3 RIN2 FHIP2A OGFRL1 TECTA PIP5K1B SLC4A10 ATP1B2 NUP42 TNS3 SHANK2 RALGPS1 PROX1 TNRC6A JAK2 ZNF704 ADAMTS5 ZNF24 GK5 TJP1 DST TES
GET4 CSNK1A1 WASHC4 MTSS2 MTMR2 TGFBR3 BZW1 SORCS3 ST18 ETV1 CDC73 TIA1 SPRY3 PHF3 IGF2R EFNB3 TGIF2 PTCH1 HNF1B ADAM12 NDRG3 ZNRF2 GPRASP3 MAP7D1 GRIK2
PCCB HAPLN1 ZNF654 NACC2 SRP19 BMPR1B PCDH7 NEK7 DMRTA1 EFNB2 MAML2 PAPOLG NTNG1 C8orf44-SGK3 PDE4A IDH2 PTHLH PURA KAT6A SEMA6D LIMCH1 RAB3GAP2 APOBEC4 ATP9B SYT10
TET2 CXXC4 FAM199X SLC23A2 FAM8A1 CAMSAP2 AXIN2 FST ID4 BTAF1 HDGFL3 SCN2A PTPN9 NUP62CL UBR1 LZIC LRCH2 MAP3K9 BBX DLC1 PYGO1 CDYL BRPF1 TMEM196 DIDO1
SESTD1 ZBTB33 ABTB2 PIP4P2 GSK3B TBC1D19 MBTD1 RANBP9 STC1 INA PLCL1 AGPAT3 CRK IPO4 SLC20A2 LRRC1 TOP2B IPO7 LDLRAD4 MYEF2 RAP2C MGAT4A USP47 HNRNPH2 LHX1
SCN8A PKNOX1 NR2F2 PEX7 PBX3 RGS17 ARL4C RAB11FIP4 CACUL1 CNKSR3 CHAMP1 PLCB1 RCN1 BCL11B ELF5 FAM168A MEGF9 GREB1L ZNF804A OSBPL9 ARG2 NAV3 GFRA1 ZBTB18 PHF6
HCN4 TMEM106B SLMAP FGF2 ITGB8 ANKRD28 NUS1 ADRB1 TRAPPC8 SIM1 KIF11 CCDC68 MARCKSL1 AC005726.1 SPIRE1 BNIP2 MEIS2 TFAP4 ANKRD50 GOLGA4 CREBZF CCNT2 IPO8 RSKR MBD5
PTX3 TMOD3 MFSD6 CNEP1R1 PLPPR5 BICC1 SAP30L IGIP SLC4A4 CDC42EP3 PELO IKZF4 FBXL3 FBXO32 CTDSPL EMSY CFTR KCNK12 APP MED14 AGAP1 CYP27C1 PEDS1 SOX6 CREB1
RAB5A USP38 FAM120A SAMTOR METTL14 RASD2 MEF2D STX7 UBE2D1 GCLM CPEB2 SOCS6 CCDC186 ATAD2B SYPL1 CDC14A TENT4B ATP6V1A ARHGAP18 DGKI ATP2B1 TUBGCP5 ST3GAL6 CACNB2 H2AZ2
SYNCRIP ZNF367 LRRTM2 EBF2 MSI1 SRF UCK2 VPS4B ARHGEF3 PEDS1-UBE2V1 SMIM21 ARID1A PHLDA1 BRSK2 ZBTB21 TNFRSF8 RNF139 MITF PAK5 ACSL4 SGK1 FOXF1 HIPK2 ZFHX3 MEX3C
DR1 MAGI1 ABCC5 ZBTB34 MLEC HAPSTR1 ZNF800 NSD1 ANKRD17 EMP2 PIKFYVE QKI SGK3 RFX3 THAP1 PDE7A PAQR5 POU2F1 ABHD17C CASTOR2 MSI2 SETD5 RBL2 DYRK1A ZNF469
TMEM150C NYAP2 SHISA6 ROBO2 ACVR2B SMAD1 OTUD4 UBE2V1 TBL1XR1 KDM6A TULP4 SIX4 AGO4 NINL KLF9 KLF12 AVPI1 NT5DC1 CDS2 MED13 BCL6 SALL1 TAB3 MON2 FZD4
TNRC6B PAX8 STX6 ZFP36L2 NEUROD1 PIP5K1C PAFAH1B1 SCN1A SELENOI RASL11A ZMYM1 CHIC2 SP4 NUDCD1 VKORC1L1 PHTF2 TBX18 TRIM44 LRRN1 NOL4 PTGES3 DMXL2 NCKAP1 TNIK MAP3K2
GJA1 PURB CELF2
